Organism: Homo sapiens
Source: GenCC gene-disease validity submissions

Genes (1):
- KIF12 (kinesin family member 12): moderate (autosomal recessive, Ambry Genetics); strong (autosomal recessive, Labcorp Genetics (formerly Invitae)) PMID:30250217 PMID:30976738; strong (autosomal recessive, PanelApp Australia) PMID:30250217 PMID:30976738

Disease: cholestasis, progressive familial intrahepatic, 8
Identifier: MONDO:0030505
